Kinase: GSK3beta
Species: Homo sapiens
Database: KEA3, NetworKIN library
Content: substrates predicted by NetworKIN

Predicted substrates (488):
SLC2A4, DVL2, CCNE1, PPP1R2, ACACA, RBM15, GEMIN5, PRKCA, LRP6, RPS6KA3, STXBP4, HIVEP1, NCOA6, PRKN, CDK4, PTK2B, NDRG1, SNCAIP, NEK2, EIF2S1, CCND3, CDH1, ARID3A, DAAM2, MAPK1,
AKAP3, PRC1, ARHGEF7, PPP2R5C, PRKCI, PRKAA2, DYNC1LI1, PRKCD, ZBTB16, CLIP1, PIK3R1, MID1, JAK3, APP, JUN, NEFL, SLC3A2, FOSL2, MYBL2, DCX, NUP214, MYCN, ANAPC2, CDK5, APC,
CLASP1, CDX2, VANGL1, CGN, JUND, EBNA1BP2, DEAF1, MTDH, MTOR, FOXO3, BCL2L11, PEBP1, AFF1, YBX3, PPP3R1, GRB10, DDIT3, CREB3L2, CREB1, MAPRE1, BRCA2, TOP2A, STAT3, CDKN1B, TRAF7,
TACC1, EPHA2, TJP2, DUSP10, MAP3K1, EIF4EBP1, TMEM9, GATA4, CSNK2A1, NVL, PARP1, SP1, ACTN2, PRKCZ, CDC25A, PARD6B, BCAM, AATF, SQSTM1, SYN1, CD40LG, CHRNA4, RPTOR, RICTOR, PPARGC1B,
MAP2K5, ASAP1, STAT5A, PIN1, RAF1, ARRDC4, PAWR, BUB1, F11R, MAP2K1, HRAS, PI3, INSR, ESR1, ARHGAP6, TSC2, PTEN, GYS1, BIN2, CTNNB1, PRR5, GYS2, FZD6, MAP3K4, GTF2I,
PRICKLE2, FYN, PARD6A, PPP1R1B, PARP4, PLXNA3, AXIN2, KCNIP3, SRSF5, YBX1, CASP9, PIAS1, HUWE1, PAK4, VTN, WWC1, NCOR1, BIN1, GAPDH, INCENP, PTGS2, CSN1S1, NFATC3, PSEN1, NFKBIA,
CTNNA1, SNAI1, PSRC1, TBL1XR1, AKAP4, NCK2, CCND2, AJUBA, ROCK1, FRAT1, BUB3, NGFR, GLI1, SUFU, RB1, TCF7L2, MAGI2, PRKAB1, CDH2, RABEP1, NUMB, KIRREL1, C1QBP, VIM, MAPKAPK2,
DYNC1H1, EIF2AK3, RANBP9, AMOT, CDC25C, ESRRG, FES, INPPL1, PLP1, EP300, ERBB2, NF2, GAB2, FUS, UBR4, LBR, EPM2AIP1, ATF4, MYOCD, HNRNPD, BUB1B, TACC3, ETS2, DPYSL2, TJP1,
MED1, IKZF1, PRDM2, CRTC2, MAPK9, JUNB, SIN3A, PTPN12, MED14, SNX8, SRC, HIVEP2, SNCA, BCR, PIP4K2A, TBC1D4, GJA1, GRIN2A, PLK1, KDR, CAMK2B, SH2D1A, TGFBR1, PRKX, CNTN6,
BCAR1, KIF11, PRKAR2A, AKT3, NOTCH1, PDPK1, NEUROG1, CD2AP, PTH1R, PHF1, DUSP1, USP7, PCK2, PKP4, SMAD3, FOSL1, DLGAP5, TTK, NF1, CTTN, ITGB4, MLST8, DYRK1A, JUP, CDH17,
FZR1, LIPE, PSMD1, ATF2, MCL1, DAB2, H1-5, PRKACA, BRCA1, IRS2, CSNK1G1, ACLY, TNS1, AMER1, TGFB1I1, ITGAV, E2F1, LRRC7, PRKAG2, HSF1, ARRB2, HCFC1, PPP1R16B, IRS1, EIF2B5,
STUB1, TP53BP1, PPARG, SLC6A3, DPYSL5, IKBKB, KCNQ2, LCK, KCTD3, TBL1X, RELA, PCM1, RNF19A, NINL, TSNAX, CHD2, MAP2, MED12, INPP5F, RPL11, MTSS1, KIF2C, UPF3A, DNM1L, RBM14,
IKBKG, PDK1, TCF3, RPS6KB1, SGO1, PLEK, CEBPB, TSC1, RB1CC1, MAP1B, CFTR, PPP1R9B, CSNK1E, TNIK, CHEK1, IQGAP1, SOX2, PIAS2, SMAD1, BCL2L1, AKT2, BCL2, ACBD3, ECT2, PPP1CC,
KLHL12, FOXO1, EIF2S2, LYN, ARHGAP21, MAPKAP1, GLI2, PTPN3, CDC23, UBASH3B, PI4K2A, CLIP2, NOTCH2, AMPH, TPR, CENPC, SGK3, IGF1R, HNF4A, FOXO4, CTBP1, GRIA1, LPXN, CAMK4, PHACTR1,
PPM1A, ROCK2, PATJ, TPX2, MAPK10, CACNB2, SMC1A, MAP7, CABYR, UBE4B, RPS6KA4, XPO1, EZR, RBL1, PML, DCTN1, BAD, SLC25A4, CDK5R1, ITGA5, FLII, DYNC1I1, PPARGC1A, MEF2D, GSK3A,
FOXC2, ANAPC10, PARVA, CACNG2, ITPKB, FOS, HBP1, DDX3X, POLR2A, IMPA1, APPL1, NCOA3, SF3A1, PPP2R1A, STK11, KIF4A, PARD3, GEMIN2, IRF3, BCL3, MAPK3, RIPK2, DDX20, FMR1, CREBBP,
DNM2, SLC2A1, NDRG2, PPARA, FASN, CCNB1, TPH2, SPAG9, MAP3K8, TP53, BRAF, TGS1, ASPM, MAPK8, WNT10B, CHUK, GINS2, NPM1, ID2, RAB5A, MYC, CDC20, DCTN2, SOS1, IRAK1,
HSPA8, NFATC2, SOS2, TPPP, CDKN2A, RPS6, PPP1R3A, PDE4B, SKA3, JAK1, TNFRSF1A, RERE, ILKAP, STRN, ATN1, ABCB1, APC2, PPP1R3C, SELP, AKAP11, ZCCHC8, AR, PPP2R5A, PRKCG, CEP192,
JAK2, CTNND1, THRAP3, LEF1, SIAH1, L1CAM, RBL2, MAP4, TRIM29, SIAH2, RCAN1, AXIN1, PTPN1, BCL2L2, NEK6, ERC1, NEDD4L, EGFR, ANAPC1, YWHAB, CCND1, PXN, NUP107, PAK2, MARK1,
PRKACG, ANAPC7, CENPE, PRKCE, MAPK14, AURKA, CTNND2, PIK3R2, GAS2, AKT1, HIF1A, BIRC2, BLM
